Disease: maturity-onset diabetes of the young
Species: Drosophila melanogaster
Database: Alliance of Genome Resources disease annotations
Description: A diabetes mellitus that has material basis in autosomal dominant inheritance of mutations in the MODY genes impacting beta-cell function, typically occurring before 25 years of age and caused by primary insulin secretion defects.
Identifier: DOID:0050524
Synonyms: Mason-type diabetes; maturity-onset diabetes mellitus in young; MODY
Parent terms: is a autosomal dominant disease; is a diabetes mellitus
Child terms with annotated genes: Fanconi renotubular syndrome 4 (1); maturity-onset diabetes of the young type 1 (1); maturity-onset diabetes of the young type 2 (4); maturity-onset diabetes of the young type 4 (1); maturity-onset diabetes of the young type 9 (1); maturity-onset diabetes of the young type 11 (1); maturity-onset diabetes of the young type 13 (1)
Evidence codes: IEA electronic annotation

Associated genes (5):
- Hex-A (Hexokinase A): implicated via orthology, IEA based on GLK1 (Sce)
- Hex-t2 (Hexokinase testis 2): implicated via orthology, IEA based on GLK1 (Sce)
- Hnf4 (Hepatocyte nuclear factor 4): implicated, CEA (Hnf4<Δ17>|Hnf4<Δ33>) PMID:27185732
- Sur (Sulfonylurea receptor): implicated via orthology, IEA based on ABCC8 (Hsa)
- Tg (Transglutaminase): implicated via orthology, IEA based on Tgm2 (Mmu)

Further genes annotated to more specific terms (6):
- Irk1 (Inwardly rectifying potassium channel 1)
- ind (intermediate neuroblasts defective)
- ey (eyeless)
- Hex-t1 (Hexokinase testis 1)
- Hex-C (Hexokinase C)
- Src42A (Src oncogene at 42A)
